# Syndactyly

Organism: Homo sapiens
Source: Comparative Toxicogenomics Database

Marker or mechanism genes (6):
- HOXD13 (homeobox D13): OMIM 186000
- FZD4 (frizzled class receptor 4): PMID 17103440
- LRP4 (LDL receptor related protein 4): PMID 16207730
- JAG2 (jagged canonical Notch ligand 2): PMID 9531541
- NEDD4L (NEDD4 like E3 ubiquitin protein ligase): PMID 27694961
- CIBAR1 (CBY1 interacting BAR domain containing 1): PMID 30395363

Identifier: MESH:D013576
